muscle contraction
Danio rerio, ZFIN single-gene phenotypes, by affected structure or process

A process in which force is generated within muscle tissue, resulting in a change in muscle geometry. Force generation involves a chemo-mechanical energy conversion step that is carried out by the actin/myosin complex activity, which generates force through ATP hydrolysis.

Identifier: GO:0006936
Parent terms: is a muscle system process
Child terms with annotated genes: smooth muscle contraction (3); striated muscle contraction (48)
Aspect: biological process

Genes whose perturbation gives this phenotype (16):
- cd248b (CD248 molecule, endosialin b): (occurrence) AB + MO1-cd248b ZDB-PUB-190828-7
- cox7a1 (cytochrome c oxidase subunit 7A1): (increased occurrence) cox7a1<brn6/brn6> ZDB-PUB-240505-3
- ddx39ab (DExD-box helicase 39Ab): (decreased occurrence) ddx39ab<nju203Gt/nju203Gt> ZDB-PUB-180418-14
- dmd (dystrophin): (process quality) dmd<ta222a/ta222a> ZDB-PUB-140224-39; (decreased magnitude) dmd<pc2/pc2> ZDB-PUB-200429-11; (decreased magnitude) dmd<ta222a/ta222a> ZDB-PUB-200429-11; 2 more
- flii (FLII actin remodeling protein): (decreased rate) flii<mi372/mi372> ZDB-PUB-110523-19; (decreased intensity) flii<mi372/mi372> ZDB-PUB-110523-19; (decreased intensity) WT + MO1-flii ZDB-PUB-110523-19
- hsp90aa1.1 (heat shock protein 90 alpha family class A member 1, tandem duplicate 1): (arrested) WT + MO4-hsp90aa1.1 ZDB-PUB-080209-1
- igf1ra (insulin like growth factor 1a receptor): (decreased occurrence) WT + MO1-igf1ra + MO2-igf1ra ZDB-PUB-060531-4
- igf1rb (insulin like growth factor 1b receptor): (arrested) WT + MO1-igf1rb + MO2-igf1rb ZDB-PUB-060531-4
- lmod3 (leiomodin 3 (fetal)): (decreased force) AB + MO1-lmod3 + MO2-lmod3 ZDB-PUB-140925-3
- magoh (mago homolog, exon junction complex subunit): (decreased occurrence) magoh<oz37/oz37> ZDB-PUB-200606-31
- naca (nascent polypeptide associated complex subunit alpha): (decreased occurrence) WT + MO1-naca ZDB-PUB-090217-35
- rbm8a (RNA binding motif protein 8A): (decreased occurrence) rbm8a<oz36/oz36> ZDB-PUB-200606-31
- ryr1b (ryanodine receptor 1b (skeletal)): (decreased intensity) WT + MO4-ryr1b ZDB-PUB-110523-19
- smyd1b (SET and MYND domain containing 1b): (decreased occurrence) smyd1b<zf340/zf340> ZDB-PUB-160614-2
- stac3 (SH3 and cysteine rich domain 3): (process quality) WT + MO2-stac3 ZDB-PUB-130709-4; (process quality) stac3<mi34/mi34> ZDB-PUB-130709-4
- ttn.2 (titin, tandem duplicate 2): (disrupted) ttn.2<uw3/uw3> (AB) ZDB-PUB-091023-70

Further genes annotated to more specific terms (48):
fbxl22, myh11a, acta2, gja2, synpo2la, neurl1aa, ik, kcnh6a, atp2a1, glra1, ogg1, mylpfa, her, rbfox1l, exp, unm_ta222b, dbt, cdk9, cand1, way, ddx27, rapsn, mybpc1, pkd2, vcp,
bag3, kgp, plod3, neb, slc1a2b, rbfox2, col22a1, prrx1a, gja3, tpm4a, med24, cacna1c, chrnd, strip2, synpo2lb, ache, roc, chrna1, washc4, glrbb, tre, gabra1, chata
